# Alpha DNA polymerase:primase complex

Organism: Homo sapiens
Source: Enrichr library Jensen COMPARTMENTS
Set type: proteins located in a subcellular compartment
Resource: http://compartments.jensenlab.org/

Genes (9):
ANXA6, CDK2, GLI3, MCM2, MCM7, PTPA, TOP1, TP53, TPP1
